establishment of meiotic spindle localization
Gallus gallus, Gene Ontology annotations

The cell cycle process in which the directed movement of the meiotic spindle to a specific location in the cell occurs.

Identifier: GO:0051295
Synonyms: establishment of meiotic spindle localisation; meiotic spindle positioning; spindle positioning involved in meiotic cell cycle
Parent terms: is a establishment of spindle localization; is a meiotic cell cycle process
Child terms with annotated genes: establishment of meiotic spindle orientation (2)
Aspect: biological process
Evidence codes: IBA biological aspect of ancestor; IEA electronic annotation

Genes annotated directly (4):
- ASPM (abnormal spindle microtubule assembly): involved in, IBA
- SPIRE1 (spire type actin nucleation factor 1): involved in, IBA; IEA
- SPIRE1L (spire-type actin nucleation factor 1-like): involved in, IBA
- SPIRE2 (spire-type actin nucleation factor 2): involved in, IBA; IEA

Further genes annotated to more specific terms (2):
MOS, SKA3
